Phenotype: abnormal mean corpuscular volume
Species: Mus musculus
Database: Mouse Genome Informatics, Mammalian Phenotype annotations of single-gene genotypes
Description: deviation from normal for the average amount of space occupied by each red blood cell, calculated from the hematocrit and red cell count, in erythrocyte indices
Identifier: MP:0000226
Synonyms: abnormal MCV; abnormal mean cell volume
Parent terms: is a abnormal erythrocyte morphology
Child terms with annotated genes: increased mean corpuscular volume (273); decreased mean corpuscular volume (252)
Further genes annotated only to more specific terms: 510

Genes whose perturbation gives this phenotype (4):
- Hba-a1 (hemoglobin alpha, adult chain 1): Hba-a1<tm1Led>/Hba-a1<tm1Led> PMID:9242562; Hba-a1<tm1Led>/Hba-a1<+> PMID:9242562
- Hba-x (hemoglobin X, alpha-like embryonic chain in Hba complex): Hba-x<tm1Led>/Hba-x<+> PMID:9242562; Hba-x<tm1Led>/Hba-x<tm1Led> PMID:9242562
- Mfsd2b (MFSD2 lysolipid transporter B, sphingolipid): Mfsd2b<tm1a(KOMP)Wtsi>/Mfsd2b<tm1a(KOMP)Wtsi> PMID:29045386
- Slc4a1 (solute carrier family 4 (anion exchanger), member 1): Slc4a1<tm1Ahc>/Slc4a1<tm1Ahc> PMID:8841202
